Organism: Drosophila melanogaster
Source: FlyEnrichr library GO Biological Process GeneRIF Predicted zscore
Set type: genes predicted for the term from their co-expression with genes already linked to it

Genes (9):
Ge-1, jumu, kuz, nito, pod1, pzg, Src42A, Vang, Wnt5

Gene set: regulation of receptor biosynthetic process (GO:0010869)
